19895320-Table3
Homo sapiens, Harmonizome dataset GeneSigDB Published Gene Signatures

Study: PMID:19895320
Link: http://genesigdb.org/genesigdb/signaturedetail.jsp?signatureId=19895320-Table3
Set type: PubMedID
Association: gene-PubMedID associations by PubMedID of publication reporting gene signature
Measurement: association by data aggregation

Genes (18):
MIR106A MIR126 MIR128-1 MIR143 MIR145 MIR150 MIR155 MIR17 MIR200C MIR223 MIR224 MIR25 MIR29A MIR33A MIR34A MIR9-1 MIR95 MIRLET7A1
